fungal-type cell wall (1->3)-alpha-glucan biosynthetic process
Aspergillus nidulans FGSC A4, Gene Ontology annotations

The chemical reactions and pathways resulting in the formation of (1->3)-alpha-D-glucans, compounds composed of glucose residues linked by (1->3)-alpha-D-glucosidic bonds, found in fungal-type cell walls, including those of ascospores.

Identifier: GO:0070600
Synonyms: fungal-type cell wall 1,3-alpha-glucan anabolism; fungal-type cell wall 1,3-alpha-glucan biosynthesis; fungal-type cell wall 1,3-alpha-glucan biosynthetic process; fungal-type cell wall 1,3-alpha-glucan formation; fungal-type cell wall 1,3-alpha-glucan synthesis; fungal-type cell wall alpha-1,3-glucan anabolism
Parent terms: is a fungal-type cell wall polysaccharide biosynthetic process; is a cell wall (1->3)-alpha-glucan biosynthetic process
Aspect: biological process
Evidence codes: IEA electronic annotation

Genes annotated directly (2):
- ags2 (alpha-1,3-glucan synthase agsA): involved in, IEA
- ags1 (alpha-1,3-glucan synthase agsB): involved in, IEA
